Phenotype: auxotrophy (long-chain fatty acid)
Organism: Saccharomyces cerevisiae S288C
Source: Saccharomyces Genome Database phenotype annotations
Parent terms: is a auxotrophy

Genes whose perturbation gives this phenotype (1):
- VHT1 (Vht1p): unspecified, classical genetics, fatty acid auxotrophy is suppressed by the addition of laurate (C12), myristate (C14), palmitate (C1 PMID:10373489
